# gga-miR-6696-5p

Organism: Gallus gallus
Source: miRDB v6.0
Method: targets predicted by MirTarget, scored from 50 to 100; a score above 80 is most likely real

Predicted targets, score 80 to 90 (89):
ACR, ADAMTSL3, ADSS1, ANLN, APPL1, AQP12A, ATP10B, C16orf96, CALD1, CAPN3, CATSPER4, CBP8V2A, CBP8W2A, CD47, CTSZ, DHRS7B, DIO1, DSG4, EEF2K, FAAHL, FAM155B, FGF13, FILIP1L, FRK, GHR,
GHRH, GINS3, GPR19, GSPT2, GUCY1A2, HMCN1, IGDCC3, IGFALS, IQSEC1, ISCU, JAKMIP2, KIF1A, KLHL21, KMT5B, LOC101749287, LSAMP, MARCHF4, MET, MYO1E, NEK9, NHS, NIPAL3, PDK1, PLXDC2, PRPF4B,
PSAT1, PTPN22, RAB21, RECK, REPS2, RGL1, RHOF, RWDD1, S1PR3, SERTAD2, SGK2, SLC24A3, SLC44A5, SLC48A1, SMIM15, SMURF2, SPTLC2, STARD4, SYN3, SYNDIG1L, SYNJ2BP, SYT9, TADA2A, TASP1, TBC1D9B,
TCAIM, TM9SF3, TMEM132B, TMEM184A, TSN, TTPAL, TUBE1, UBA3, UBASH3A, UBE3A, WASL, ZER1, ZNF618, ZSWIM6

Predicted targets, score 90 to 100 (23):
ADPGK, BAIAP2L1, BCO2, BEND4, BST1, CKS2, CNKSR2, EPN2, FBN2, FBXO44, GUCY2C, HECW2, KRT80, LYPD6, MMRN1, MYOM2, NFATC2, NPAS3, PDRG1, PLEKHD1, RAD51B, SSR1, ZFHX4

Transcript models since retired from RefSeq, score 80 or more (74):
- XM_003641757
- XM_004936967
- XM_004938244
- XM_004939917
- XM_004940143
- XM_004943365
- XM_004943828
- XM_004944962
- XM_004947259
- XM_004949961
- XM_015272648
- XM_015275926
- XM_015276601
- XM_015277399
- XM_015277771
- XM_015279646
- XM_015280436
- XM_015281494
- XM_015281495
- XM_015281496
- XM_015281497
- XM_015283503
- XM_015285306
- XM_015285569
- XM_015286311
- XM_015286315
- XM_015286320
- XM_015286329
- XM_015286332
- XM_015286338
- XM_015286341
- XM_015287075
- XM_015287076
- XM_015287588
- XM_015289364
- XM_015289489
- XM_015289870
- XM_015289871
- XM_015291385
- XM_015291600
- XM_015291601
- XM_015291603
- XM_015291604
- XM_015293332
- XM_015293944
- XM_015294047
- XM_015294188
- XM_015294191
- XM_015294245
- XM_015294246
- XM_015294508
- XM_015294509
- XM_015294823
- XM_015296774
- XM_015296777
- XM_015296778
- XM_015296779
- XM_015296780
- XM_015296781
- XM_015296824
- XM_015297488
- XM_015299243
- XM_015299244
- XM_015299245
- XM_015299246
- XM_015299253
- XM_015300937
- XM_414804
- XM_415322
- XM_417326
- XM_417589
- XM_421181
- XM_422703
- XM_429413
